phosphatidylcholine intramembrane carrier activity
Caenorhabditis elegans, Gene Ontology annotations

Enables the transport of phosphatidylcholine from a region of a membrane to a different region on the same membrane.

Identifier: GO:0008525
Parent terms: is a intramembrane lipid carrier activity
Aspect: molecular function
Evidence codes: IBA biological aspect of ancestor

Genes annotated directly (3):
- Y71G12B.17 (Phosphatidylinositol transfer protein N-terminal domain-containing protein): enables, IBA
- Y54F10AR.1 (Phosphatidylinositol transfer protein N-terminal domain-containing protein): enables, IBA
- pitp-1 (DDHD domain-containing protein): enables, IBA
